Organism: Homo sapiens
Source: Harmonizome dataset HuGE Navigator Gene-Phenotype Associations
Set type: phenotype
Association: gene-phenotype associations by automated GWAS curation
Measurement: genetic association by text-mining

Genes (45):
AKR1C3, AR, BRCA1, BRCA2, CASP8, CASP9, COL18A1, COMT, CYP17A1, CYP19A1, CYP1A1, CYP1A2, CYP2C19, CYP2D6, CYP2E1, CYP3A5, EGF, ERCC1, ERCC2, ESR2, FGFR2, GLDN, GSTM1, GSTP1, GSTT1,
HSD17B4, HSD3B1, KLK3, MAP3K1, NAT2, PARP1, PGR, PIK3CA, PTEN, SEMA4G, SHBG, SIAH2, SLCO1B3, SLCO2B1, SOD2, SRD5A2, SULT1A1, TGFB1, TP53, XRCC1

Set: Neoplasms, Hormone-Dependent
